Set: EXOC7
Species: Homo sapiens
Database: Enrichr library BioPlex 2017
Set type: proteins that physically interact with the named protein or belong to its complex
Resource: http://bioplex.hms.harvard.edu/

Genes (20):
- ABI2 (abl interactor 2)
- CA14 (carbonic anhydrase 14)
- CAVIN1 (caveolae associated protein 1)
- COG6 (component of oligomeric golgi complex 6)
- DSN1 (DSN1 component of MIS12 kinetochore complex)
- DTNBP1 (dystrobrevin binding protein 1)
- EPHA1 (EPH receptor A1)
- EXOC1 (exocyst complex component 1)
- EXOC3 (exocyst complex component 3)
- EXOC6 (exocyst complex component 6)
- EXOC8 (exocyst complex component 8)
- FCGRT (Fc gamma receptor and transporter)
- IFT57 (intraflagellar transport 57)
- IL1R2 (interleukin 1 receptor type 2)
- PNKD (PNKD metallo-beta-lactamase domain containing)
- POC1B (POC1 centriolar protein B)
- SCN2B (sodium voltage-gated channel beta subunit 2)
- SIGLECL1 (SIGLEC family like 1)
- STX11 (syntaxin 11)
- TSKS (testis specific serine kinase substrate)
